Organism: Rattus norvegicus
Source: miEAA, miRWalk GO mature

microRNAs (3):
- rno-miR-320-3p
- rno-miR-378a-3p
- rno-miR-133b-3p

microRNA set: GO0046328 regulation of jnk cascade
